Curated Gene Ontology annotations of one organism
Evidence codes: ISS sequence or structural similarity

cytoplasm (cellular component, GO:0005737)
- SRY (Sex-determining region Y protein): located in, ISS

mitochondrial inner membrane (cellular component, GO:0005743)
- MT-ND4L (NADH-ubiquinone oxidoreductase chain 4L): located in, ISS
- MT-CYB (Cytochrome b): located in, ISS

nuclear speck (cellular component, GO:0016607)
- SRY: located in, ISS

nucleus (cellular component, GO:0005634)
- SRY: located in, ISS

respiratory chain complex I (cellular component, GO:0045271)
- MT-ND4L: part of, ISS

NADH dehydrogenase (ubiquinone) activity (molecular function, GO:0008137)
- MT-ND4L: enables, ISS

Organism: Phoca largha
